endoplasmic reticulum unfolded protein response
Pseudomonas aeruginosa PAO1, Gene Ontology annotations

The series of molecular signals generated as a consequence of the presence of unfolded proteins in the endoplasmic reticulum (ER) or other ER-related stress; results in changes in the regulation of transcription and translation.

Identifier: GO:0030968
Synonyms: ER unfolded protein response; erUPR
Parent terms: is a response to endoplasmic reticulum stress; is a intracellular signal transduction; part of cellular response to unfolded protein
Aspect: biological process
Evidence codes: EXP inferred from experiment

Genes annotated directly (1):
- PA1510 (hypothetical protein): involved in, EXP PMID:27477276
